Phenotype: decreased efficacy of memory
Species: Drosophila melanogaster
Database: FlyBase phenotype annotations (phenotypic class, or the anatomical structure affected)
Description: Phenotype that is a decrease in the efficacy of memory (GO:0007613) relative to controls. 'memory' is defined as: 'The activities involved in the mental information processing system that receives (registers), modifies, stores, and retrieves informational stimuli. The main stages involved in the formation and retrieval of memory are encoding (processing of received information by acquisition), storage (building a permanent record of received information as a result of consolidation) and retrieval (calling back the stored information and use it in a suitable way to execute a given task).'
Identifier: FBcv:0007518
Synonyms: impaired memory; reduced efficacy of memory
Parent terms: is a abnormal memory
Child terms with annotated genes: decreased efficacy of short-term memory (7); decreased efficacy of long-term memory (4); decreased efficacy of medium-term memory (3)
Aspect: phenotypic class

Genes whose perturbation gives this phenotype (3):
- CG17807 (uncharacterized protein): Alkbh8<1-IC> (adult stage) PMID:39495910; Alkbh8<2-IC> (adult stage) PMID:39495910
- chk (chaski): chk<MB04207> (adult stage, dominant, calorie restriction conditional) PMID:35177854
- rut (rutabaga): Adcy1<rut-1> (adult stage) PMID:38233464

Further genes annotated to more specific terms (12):
- Graf (GTPase regulator associated with FAK)
- Mettl14 (Methyltransferase like 14)
- brp (bruchpilot)
- CG17646 (uncharacterized protein)
- CG42795 (uncharacterized protein)
- CoRest (CoRest)
- 14-3-3zeta (14-3-3zeta)
- w (white)
- CG3164 (uncharacterized protein)
- CG7857 (uncharacterized protein)
- rsh (radish)
- CG1640 (uncharacterized protein)
